# GO0097067 cellular response to thyroid hormone stimulus

Organism: Homo sapiens
Source: miEAA, miRWalk GO mature

microRNAs (22):
hsa-miR-10a-5p, hsa-miR-124-3p, hsa-miR-125b-5p, hsa-miR-130b-3p, hsa-miR-146b-5p, hsa-miR-181c-5p, hsa-miR-186-5p, hsa-miR-200c-3p, hsa-miR-205-5p, hsa-miR-21-5p, hsa-miR-218-5p, hsa-miR-221-3p, hsa-miR-222-3p, hsa-miR-223-3p, hsa-miR-27b-3p, hsa-miR-30a-5p, hsa-miR-30c-5p, hsa-miR-335-5p, hsa-miR-33a-5p, hsa-miR-92a-3p, hsa-miR-93-5p, hsa-miR-96-5p
